fxia
Homo sapiens, Harmonizome dataset GeneRIF Biological Term Annotations

Set type: biological term
Association: gene-biological term associations from literature-supported statements describing functions of genes
Measurement: association by literature curation

Genes (11):
APP, F10, F11, F12, F5, F8, F9, HGF, KLKB1, SERPINE2, TF
